# epinine

Organism: Homo sapiens
Source: DSigDB
Evidence: ChEMBL activity

Targets (6):
- DRD1 (dopamine receptor D1): Potency 251.2 nM; Potency 281.8 nM
- EHMT2 (euchromatic histone lysine methyltransferase 2): Potency 31622.8 nM
- FEN1 (flap structure-specific endonuclease 1): Potency 2993.5 nM
- HIF1A (hypoxia inducible factor 1 subunit alpha): Potency 6309.6 nM
- HSD17B10 (hydroxysteroid 17-beta dehydrogenase 10): Potency 1258.9 nM; Potency 25118.9 nM
- TP53 (tumor protein p53): Potency 19952.6 nM
